Organism: Homo sapiens
Source: Enrichr library Orphanet Augmented 2021
Set type: genes associated with a disease
Resource: http://www.orphadata.org/

Genes (103):
- ACBD3 (acyl-CoA binding domain containing 3)
- AFF4 (ALF transcription elongation factor 4)
- ANKIB1 (ankyrin repeat and IBR domain containing 1)
- ATP2C1 (ATPase secretory pathway Ca2+ transporting 1)
- BLZF1 (basic leucine zipper nuclear factor 1)
- BMPR2 (bone morphogenetic protein receptor type 2)
- CCSER2 (coiled-coil serine rich protein 2)
- CDC50A (cell division cycle 50 P4-ATPase accessory subunit A)
- CHD9 (chromodomain helicase DNA binding protein 9)
- CHM (CHM Rab escort protein)
- CLCN3 (Cl-/H+ antiporter 3)
- COG5 (component of oligomeric golgi complex 5)
- COG6 (component of oligomeric golgi complex 6)
- COPB1 (coat protein complex I subunit beta 1)
- COPS2 (COP9 signalosome subunit 2)
- CUL5 (cullin 5)
- DCTN4 (dynactin subunit 4)
- DHX29 (DExH-box helicase 29)
- DNM1L (dynamin 1L)
- DPP8 (dipeptidyl peptidase 8)
- EDEM3 (ER degradation enhancing alpha-mannosidase like protein 3)
- EEA1 (early endosome antigen 1)
- EFR3A (EFR3 homolog A)
- EXOC1 (exocyst complex component 1)
- EXOC5 (exocyst complex component 5)
- FNDC3A (fibronectin type III domain containing 3A)
- GOLGA4 (golgin A4)
- HCFC2 (host cell factor C2)
- HECTD1 (HECT domain E3 ubiquitin protein ligase 1)
- IBTK (inhibitor of Bruton tyrosine kinase)
- ITCH (itchy E3 ubiquitin protein ligase)
- ITFG1 (integrin alpha FG-GAP repeat containing 1)
- KIDINS220 (kinase D interacting substrate 220)
- KPNA4 (karyopherin subunit alpha 4)
- LNPK (lunapark, ER junction formation factor)
- MAP4K5 (mitogen-activated protein kinase kinase kinase kinase 5)
- MIGA1 (mitoguardin 1)
- MINDY3 (MINDY lysine 48 deubiquitinase 3)
- MKLN1 (muskelin 1)
- OPA1 (OPA1 mitochondrial dynamin like GTPase)
- OSBPL8 (oxysterol binding protein like 8)
- PAFAH1B1 (platelet activating factor acetylhydrolase 1b regulatory subunit 1)
- PGM3 (phosphoglucomutase 3)
- PJA2 (praja ring finger ubiquitin ligase 2)
- POLK (DNA polymerase kappa)
- PPP1CB (protein phosphatase 1 catalytic subunit beta)
- RAB18 (RAB18, member RAS oncogene family)
- RAB3GAP1 (RAB3 GTPase activating protein catalytic subunit 1)
- RAB3GAP2 (RAB3 GTPase activating non-catalytic protein subunit 2)
- RAB6A (RAB6A, member RAS oncogene family)
- RABGAP1 (RAB GTPase activating protein 1)
- RALGAPB (Ral GTPase activating protein non-catalytic subunit beta)
- RC3H2 (ring finger and CCCH-type domains 2)
- RNF6 (ring finger protein 6)
- RPS6KC1 (ribosomal protein S6 kinase C1)
- SAMD8 (sterile alpha motif domain containing 8)
- SCAMP1 (secretory carrier membrane protein 1)
- SCFD1 (sec1 family domain containing 1)
- SCYL2 (SCY1 like pseudokinase 2)
- SEC62 (SEC62 preprotein translocation factor)
- SECISBP2L (SECIS binding protein 2 like)
- SEL1L (SEL1L adaptor subunit of SYVN1 ubiquitin ligase)
- SERINC1 (serine incorporator 1)
- SERINC3 (serine incorporator 3)
- SKIC3 (SKI3 subunit of superkiller complex)
- SLC25A46 (solute carrier family 25 member 46)
- SLC30A9 (solute carrier family 30 member 9)
- SLC35F5 (solute carrier family 35 member F5)
- SNX13 (sorting nexin 13)
- STAM2 (signal transducing adaptor molecule 2)
- STRN3 (striatin 3)
- TAOK1 (TAO kinase 1)
- TAX1BP1 (Tax1 binding protein 1)
- TBC1D20 (TBC1 domain family member 20)
- TBC1D23 (TBC1 domain family member 23)
- TM9SF3 (transmembrane 9 superfamily member 3)
- TMED7 (transmembrane p24 trafficking protein 7)
- TMF1 (TATA element modulatory factor 1)
- TMTC3 (transmembrane O-mannosyltransferase targeting cadherins 3)
- TMX3 (thioredoxin related transmembrane protein 3)
- TNPO1 (transportin 1)
- TRIM23 (tripartite motif containing 23)
- TRIP11 (thyroid hormone receptor interactor 11)
- TRIP12 (thyroid hormone receptor interactor 12)
- UBA6 (ubiquitin like modifier activating enzyme 6)
- UBR1 (ubiquitin protein ligase E3 component n-recognin 1)
- UBR3 (ubiquitin protein ligase E3 component n-recognin 3)
- UBXN4 (UBX domain protein 4)
- UFL1 (UFM1 specific ligase 1)
- USO1 (USO1 vesicle transport factor)
- USP47 (ubiquitin specific peptidase 47)
- VEZT (vezatin, adherens junctions transmembrane protein)
- VPS35 (VPS35 retromer complex component)
- VPS37A (VPS37A subunit of ESCRT-I)
- VPS41 (VPS41 subunit of HOPS complex)
- WASHC4 (WASH complex subunit 4)
- YME1L1 (YME1 like 1 ATPase)
- YTHDF3 (YTH N6-methyladenosine RNA binding protein F3)
- ZBTB41 (zinc finger and BTB domain containing 41)
- ZFR (zinc finger RNA binding protein)
- ZNF148 (zinc finger protein 148)
- ZNF654 (zinc finger protein 654)
- ZYG11B (zyg-11 family member B, cell cycle regulator)

Set: Micro syndrome ORPHA:2510
